Organism: Saccharomyces cerevisiae S288C
Source: Gene Ontology annotations
Aspect: biological process
Evidence codes: IBA biological aspect of ancestor; IDA direct assay; IEA electronic annotation; IGI genetic interaction; IMP mutant phenotype

Genes annotated directly (26):
- YTA12 (m-AAA protease subunit YTA12): involved in, IDA PMID:8681382; IEA
- YPF1 (aspartic endopeptidase): involved in, IMP PMID:25454947
- MGR3 (Mgr3p): involved in, IMP PMID:18843051
- HSL1 (protein kinase HSL1): involved in, IMP (has input SWE1) PMID:23042131
- HSL7 (protein arginine N-methyltransferase): involved in, IMP (has input SWE1) PMID:23042131
- CYM1 (pitrilysin family metalloprotease): involved in, IMP PMID:15772085; IBA
- AFG3 (AAA family ATPase AFG3): involved in, IDA PMID:8681382; IEA
- CPS1 (Gly-Xaa carboxypeptidase): involved in, IMP PMID:2026161; IBA
- GID10 (Gid10p): involved in, IDA PMID:31337681; IBA
- MDM30 (SCF ubiquitin ligase complex subunit MDM30): involved in, IDA PMID:16735578; IMP PMID:16735578
- CIC1 (Cic1p): involved in, IDA PMID:11500370; IMP PMID:11500370
- PEP4 (proteinase A): involved in, IMP PMID:16183335; IBA
- MRX6 (Mrx6p): acts upstream of or within, IMP PMID:41533588
- SKP2 (putative SCF ubiquitin ligase complex subunit SKP2): involved in, IMP PMID:20936605
- SNA3 (Sna3p): involved in, IMP PMID:19944104
- NMA111 (Nma111p): involved in, IMP PMID:18946088
- SKI7 (Ski7p): involved in, IGI with RKR1 PMID:27481473; IMP PMID:27481473
- MCK1 (serine/threonine/tyrosine protein kinase MCK1): involved in, IGI with CDC4 PMID:17954914; IMP PMID:17954914; IGI with CDC4 PMID:23236290; IGI with CDC6 PMID:23236290; 1 more
- YME1 (i-AAA protease YME1): involved in, IMP PMID:18843051
- MGR1 (Mgr1p): involved in, IMP PMID:18843051
- LAP2 (bifunctional aminopeptidase/epoxide hydrolase): involved in, IDA PMID:10574934
- SUE1 (Sue1p): involved in, IMP PMID:15123691
- RKR1 (ubiquitin-protein ligase RKR1): involved in, IGI with SKI7 PMID:27481473; IMP PMID:27481473
- ASK10 (Ask10p): involved in, IMP PMID:14555478
- NTA1 (amidase): involved in, IMP PMID:7744855; IBA
- CDC28 (cyclin-dependent serine/threonine-protein kinase CDC28): involved in, IMP (has input ASH1) PMID:21098119; IGI with SIC1 (has input SIC1) PMID:21993622

Genes annotated directly: involved in, IEA (25):
- KAR2 (Hsp70 family ATPase KAR2)
- UBX3 (clathrin-mediated endocytosis regulator UBX3)
- PRE10 (proteasome core particle subunit alpha 7)
- PUP3 (proteasome core particle subunit beta 3)
- UBX7 (Ubx7p)
- SSA3 (Hsp70 family ATPase SSA3)
- PUP1 (proteasome core particle subunit beta 2)
- PRE9 (proteasome core particle subunit alpha 3)
- UBX4 (Ubx4p)
- SCL1 (proteasome core particle subunit alpha 1)
- PUP2 (proteasome core particle subunit alpha 5)
- PRE8 (proteasome core particle subunit alpha 2)
- PRE6 (proteasome core particle subunit alpha 4)
- PRE5 (proteasome core particle subunit alpha 6)
- PRE4 (proteasome core particle subunit beta 7)
- PRE1 (proteasome core particle subunit beta 4)
- SCJ1 (Scj1p)
- PRE2 (proteasome core particle subunit beta 5)
- PRE7 (proteasome core particle subunit beta 6)
- UBX5 (DNA protein crosslink repair co-factor UBX5)
- UBX2 (Ubx2p)
- PIM1 (ATP-dependent Lon protease PIM1)
- MDJ1 (Mdj1p)
- UBX6 (Ubx6p)
- PRE3 (proteasome core particle subunit beta 1)

Genes annotated directly: involved in, IBA (5):
AXL1, MCX1, STE23, VID24, YUH1

Complexes and other annotated entities (2):
- i-AAA complex: involved in, IMP PMID:18843051
- m-AAA protease complex: involved in, IDA PMID:8681382

Further genes annotated to more specific terms (249):
ADD37 AFG1 AMA1 AMN1 APC1 APC11 APC2 APC4 APC5 APC9 APE3 ARB1 ASC1 ASI1 ASI2 ASI3 ATE1 ATG19 ATS1 BLM10 BRO1 BSD2 BST1 BUL1 BUL2
CDC16 CDC20 CDC23 CDC26 CDC27 CDC31 CDC34 CDC4 CDC48 CDC5 CDC53 CDH1 CNE1 COS1 COS10 COS12 COS2 COS3 COS4 COS5 COS6 COS7 COS8 COS9 CUE1
CUE3 CUE5 CUL3 CUZ1 DAS1 DDI1 DEF1 DER1 DFM1 DIA2 DID4 DMA1 DMA2 DOA1 DOA4 DOC1 DON1 DSC2 DSC3 DSK2 EAR1 ECM29 ELA1 ELC1 EMP46
EMP47 EPS1 FAT1 FES1 FYV10 GGA1 GGA2 GID11 GID7 GID8 GIM3 GLD1 GPB1 GRR1 HEL1 HEL2 HLJ1 HRD1 HRD3 HRT1 HRT3 HSE1 HUL5 HYP2 IPA1
ITT1 JEM1 KAR3 LCL2 LUG1 MAG2 MCA1 MET30 MFB1 MND2 MNL1 MNL2 MNS1 MOT2 MPE1 MSP1 MUB1 MVB12 NAT3 NPL4 OMA1 OTU1 PAI3 PBN1 PDI1
PEP5 PEX10 PEX12 PFU1 PMT1 PMT2 PNG1 POF1 PRB1 PSH1 PTH2 RAD16 RAD23 RAD28 RAD4 RAD6 RAD7 RCI50 REG1 RMD5 ROQ1 RPL40A RPL40B RPN1 RPN10
RPN11 RPN12 RPN13 RPN14 RPN2 RPN3 RPN5 RPN6 RPN7 RPN8 RPN9 RPS31 RPT1 RPT2 RPT3 RPT4 RPT5 RPT6 RQC1 RQC2 RQT4 RSP5 RTT101 RUB1 SAF1
SAN1 SEC13 SEC61 SEC7 SEM1 SGT1 SHP1 SIS1 SKP1 SLH1 SLX5 SMY2 SNF7 SNF8 SNT2 SRN2 SSA1 SSA2 SSC1 SSE1 SSE2 SSH4 SSM4 STE24 STP22
STS1 SWM1 TOM1 TRE1 TRE2 TUL1 UBA1 UBC1 UBC11 UBC4 UBC5 UBC6 UBC7 UBC8 UBI4 UBP14 UBP2 UBP6 UBR1 UBR2 UCC1 UFD1 UFD2 UFD4 UFO1
UMP1 USA1 VID22 VID28 VID30 VIK1 VMS1 VPS20 VPS24 VPS25 VPS27 VPS28 VPS36 VPS4 WSS1 YBR062C YDJ1 YDR131C YET1 YET2 YET3 YOS9 YRB1 YSP3

GO term: protein catabolic process
The chemical reactions and pathways resulting in the breakdown of a protein by the destruction of the native, active configuration, with or without the hydrolysis of peptide bonds.
Identifier: GO:0030163
Synonyms: cellular protein breakdown; cellular protein catabolic process; cellular protein catabolism; cellular protein degradation; protein breakdown; protein catabolism
Parent terms: is a macromolecule catabolic process; is a protein metabolic process
Child terms with annotated genes: protein quality control for misfolded or incompletely synthesized proteins (35); glycoprotein catabolic process (5); protein catabolic process in the vacuole (8); proteasomal protein catabolic process (196); modification-dependent protein catabolic process (217); mitochondrial protein catabolic process (1); histone catabolic process (5)
